Organism: Rattus norvegicus
Source: Gene Ontology annotations
Aspect: molecular function
Evidence codes: IBA biological aspect of ancestor; IEA electronic annotation; ISO sequence orthology

Genes annotated directly (2):
- Pnkp: enables, IEA; IBA; ISO
- Aptx (aprataxin): enables, ISO

GO term: polynucleotide 3'-phosphatase activity
Catalysis of the reaction: a 3'end (2'-deoxyribonucleotide 3'-phosphate)-DNA + H2O = a 3'-end 2'-deoxyribonucleotide-DNA + phosphate.
Identifier: GO:0046403
Parent terms: is a phosphatase activity
